Organism: Homo sapiens
Source: Probes & Drugs

Targets (8):
- HSD17B10 (hydroxysteroid 17-beta dehydrogenase 10): biochemical pActivity 4.5
- NPC1 (NPC intracellular cholesterol transporter 1): biochemical pActivity 5.55
- PTPN11 (protein tyrosine phosphatase non-receptor type 11): biochemical pActivity 4.65
- RAB9A (RAB9A, member RAS oncogene family): biochemical pActivity 5.5
- RORC (RAR related orphan receptor C): biochemical pActivity 6.85
- SMN1 (survival of motor neuron 1, telomeric): biochemical pActivity 5.0
- STAT1 (signal transducer and activator of transcription 1): cellular pActivity 5.89
- TP53 (tumor protein p53): biochemical pActivity 5.0

Compound: PD233999
